Organism: Mus musculus
Source: Alliance of Genome Resources disease annotations
Evidence codes: IEA electronic annotation; TAS traceable author statement

Associated genes (2):
- Vps13a (vacuolar protein sorting 13A): implicated, TAS (Vps13a<tm1Asan>) PMID:15686477 | implicated via orthology, IEA based on VPS13 (Sce), VPS13A (Hsa), Vps13 (Dme)
- Vps13c (vacuolar protein sorting 13C): implicated via orthology, IEA based on VPS13 (Sce), Vps13 (Dme)

Disease: choreaacanthocytosis
A neuroacanthocytosis characterized by progressive neurodegeneration and red cell acanthocytosis, with onset in the third to fifth decade of life and has material basis in homozygous or compound heterozygous mutation in the VPS13A gene, which encodes chorein, on chromosome 9q21.
Identifier: DOID:0050766
Synonyms: CHAC; chorea acanthocytosis; chorea acanthocytosis syndrome; choreo-acanthocytosis; choreoacanthocytosis; Levine-Critchley syndrome
Parent terms: is a autosomal recessive disease; is a neuroacanthocytosis
